# LINC02275

Organism: Homo sapiens
Source: Enrichr library lncHUB lncRNA Co-Expression
Set type: genes whose expression correlates most with the named gene across public RNA-seq samples
Resource: https://amp.pharm.mssm.edu/lnchub/

Genes (100):
- KHK (ketohexokinase)
- COXFA4L2 (cytochrome c oxidase hypoxia associated subunit FA4L2)
- PRKAA2 (protein kinase AMP-activated catalytic subunit alpha 2)
- SEC14L6 (SEC14 like lipid binding 6)
- UGT2B7 (UDP glucuronosyltransferase family 2 member B7)
- ACSM2A (acyl-CoA synthetase medium chain family member 2A)
- SLC23A3 (solute carrier family 23 member 3)
- SLC6A13 (solute carrier family 6 member 13)
- CMBL (carboxymethylenebutenolidase homolog)
- CUBN (cubilin)
- CRYZ (crystallin zeta)
- SLC16A4 (solute carrier family 16 member 4)
- SLC17A3 (solute carrier family 17 member 3)
- SMPDL3A (sphingomyelin phosphodiesterase acid like 3A)
- ASPA (aspartoacylase)
- TLR3 (toll like receptor 3)
- INSR (insulin receptor)
- INSIG2 (insulin induced gene 2)
- TMEM176A (transmembrane protein 176A)
- COL23A1 (collagen type XXIII alpha 1 chain)
- EHHADH (enoyl-CoA hydratase and 3-hydroxyacyl CoA dehydrogenase)
- NRP1 (neuropilin 1)
- TINAG (tubulointerstitial nephritis antigen)
- PLEKHA1 (pleckstrin homology domain containing A1)
- SLC22A5 (solute carrier family 22 member 5)
- CYP2J2 (cytochrome P450 family 2 subfamily J member 2)
- CLEC18A (C-type lectin domain family 18 member A)
- ACAA2 (acetyl-CoA acyltransferase 2)
- ANXA4 (annexin A4)
- TCN2 (transcobalamin 2)
- TMEM140 (transmembrane protein 140)
- DMGDH (dimethylglycine dehydrogenase)
- AGBL3 (AGBL carboxypeptidase 3)
- ACAD11 (acyl-CoA dehydrogenase family member 11)
- UGT2A3 (UDP glucuronosyltransferase family 2 member A3)
- SLC22A2 (solute carrier family 22 member 2)
- NPR3 (natriuretic peptide receptor 3)
- SLC17A1 (solute carrier family 17 member 1)
- SLC37A4 (solute carrier family 37 member 4)
- ACMSD (aminocarboxymuconate semialdehyde decarboxylase)
- SLC5A10 (solute carrier family 5 member 10)
- MYOCOS (myocilin opposite strand)
- BNIP3 (BCL2 interacting protein 3)
- SLC22A11 (solute carrier family 22 member 11)
- TAL2 (TAL bHLH transcription factor 2)
- ESM1 (endothelial cell specific molecule 1)
- CLEC18B (C-type lectin domain family 18 member B)
- VCAM1 (vascular cell adhesion molecule 1)
- ACSM2B (acyl-CoA synthetase medium chain family member 2B)
- FBXO17 (F-box protein 17)
- BHMT2 (betaine--homocysteine S-methyltransferase 2)
- CDK18 (cyclin dependent kinase 18)
- BKGD (beta-keto-L-gulonate decarboxylase)
- PBLD (phenazine biosynthesis like protein domain containing)
- CYB5A (cytochrome b5 type A)
- TMEM37 (transmembrane protein 37)
- ENPEP (glutamyl aminopeptidase)
- RBP5 (retinol binding protein 5)
- EGLN3 (egl-9 family hypoxia inducible factor 3)
- PREPL (prolyl endopeptidase like)
- CLEC18C (C-type lectin domain family 18 member C)
- NPHP3-ACAD11 (NPHP3-ACAD11 readthrough (NMD candidate))
- DAB2 (DAB adaptor protein 2)
- PDZK1 (PDZ domain containing 1)
- SLC15A4 (solute carrier family 15 member 4)
- GLRX (glutaredoxin)
- FAM149A (family with sequence similarity 149 member A)
- ENPP3 (ectonucleotide pyrophosphatase/phosphodiesterase 3)
- TNIP1 (TNFAIP3 interacting protein 1)
- SLC47A1 (solute carrier family 47 member 1)
- KANSL1L (KAT8 regulatory NSL complex subunit 1 like)
- NAT8 (N-acetyltransferase 8 (putative))
- AGXT2 (alanine--glyoxylate aminotransferase 2)
- FBXL5 (F-box and leucine rich repeat protein 5)
- SEMA5B (semaphorin 5B)
- ANGPTL4 (angiopoietin like 4)
- CNDP2 (carnosine dipeptidase 2)
- GIPC2 (GIPC PDZ domain containing family member 2)
- UBA5 (ubiquitin like modifier activating enzyme 5)
- CLTRN (collectrin, amino acid transport regulator)
- GALNT14 (polypeptide N-acetylgalactosaminyltransferase 14)
- FBXO16 (F-box protein 16)
- TM4SF18 (transmembrane 4 L six family member 18)
- SLCO4C1 (solute carrier organic anion transporter family member 4C1)
- ZNF395 (zinc finger protein 395)
- GLYAT (glycine-N-acyltransferase)
- BBOX1 (gamma-butyrobetaine hydroxylase 1)
- KRABD3 (KRAB domain containing 3)
- PLIN2 (perilipin 2)
- SLC5A12 (solute carrier family 5 member 12)
- ALPK2 (alpha kinase 2)
- GAL3ST1 (galactose-3-O-sulfotransferase 1)
- HILPDA (hypoxia inducible lipid droplet associated)
- SLC3A1 (solute carrier family 3 member 1)
- SLC16A12 (solute carrier family 16 member 12)
- FLT1 (fms related receptor tyrosine kinase 1)
- AK4 (adenylate kinase 4)
- POFUT4 (protein O-fucosyltransferase 4)
- SLC28A1 (solute carrier family 28 member 1)
- SLC6A3 (solute carrier family 6 member 3)
